sterol transport
Dictyostelium discoideum, Gene Ontology annotations

The directed movement of sterols into, out of or within a cell, or between cells, by means of some agent such as a transporter or pore. Sterols are steroids with one or more hydroxyl groups and a hydrocarbon side-chain in the molecule.

Identifier: GO:0015918
Parent terms: is a lipid transport; is a organic hydroxy compound transport
Child terms with annotated genes: cholesterol transport (1); intracellular sterol transport (6)
Aspect: biological process
Evidence codes: IBA biological aspect of ancestor; IEA electronic annotation

Genes annotated directly (4):
- ctnC (hypothetical protein): involved in, IBA
- DDB_G0276657 (hypothetical protein): involved in, IBA; IEA
- DDB_G0281675 (hypothetical protein): involved in, IBA
- npcA (Niemann-Pick C type protein): involved in, IBA; IEA

Genes annotated directly: involved in, IEA; IBA (8):
DDB_G0270454 DDB_G0278295 DDB_G0282107 DDB_G0282109 DDB_G0282177 DDB_G0282179 DDB_G0285639 DDB_G0287185

Further genes annotated to more specific terms (6):
DDB_G0267942 DDB_G0272144 DDB_G0272406 DDB_G0275287 DDB_G0289755 DDB_G0290221
